Cell type: Pdcs, Lung
Species: Mus musculus
Database: singleCellBase
Papers: Inflammatory Type 2 cDCs Acquire Features of cDC1s and Macrophages to Orchestrate Immunity to Respiratory Virus Infection
Tissue: Lung

Markers, PMID 32392463 (4):
- Bst2 (bone marrow stromal cell antigen 2)
- Ccr9 (C-C motif chemokine receptor 9)
- Siglech (sialic acid binding Ig-like lectin H)
- Tcf4 (transcription factor 4)
